Set: Bone marrow_CT2_common myeloid progenitor
Species: Homo sapiens
Database: Harmonizome dataset HuBMAP ASCT+B Annotations
Link: http://purl.obolibrary.org/obo/CL_0000049
Set type: cell type
Association: gene-cell type associations from curated genetic association studies
Measurement: association by various assays and literature curation

Genes (11):
CD14 CD34 CD38 CYTL1 FCGR3B FLT3 GATA2 HPGDS MEST NCAM1 SERPINB1
